GO term: negative regulation of DNA binding
Species: Xenopus laevis
Database: Gene Ontology annotations
Description: Any process that stops or reduces the frequency, rate or extent of DNA binding. DNA binding is any process in which a gene product interacts selectively with DNA (deoxyribonucleic acid).
Identifier: GO:0043392
Synonyms: down regulation of DNA binding; down-regulation of DNA binding; downregulation of DNA binding
Parent terms: is a negative regulation of binding; is a regulation of DNA binding
Aspect: biological process
Evidence codes: IDA direct assay; ISS sequence or structural similarity

Genes annotated directly (3):
- id3.L (inhibitor of DNA binding 3, HLH protein L homeolog): acts upstream of or within, IDA PMID:7619724; IDA PMID:7734394
- mdfic.S (MyoD family inhibitor domain containing S homeolog): acts upstream of or within, IDA PMID:11238923
- id3.S (inhibitor of DNA binding 3, HLH protein S homeolog): acts upstream of or within, ISS
